# molybdopterin synthase complex (GO:0019008)

Organism: Homo sapiens
Source: miEAA, GO Annotations indirect mature

microRNAs (25):
hsa-miR-7-2-3p, hsa-miR-4295, hsa-miR-519b-3p, hsa-miR-301a-3p, hsa-miR-519a-3p, hsa-miR-7-1-3p, hsa-miR-106a-3p, hsa-miR-8063, hsa-miR-633, hsa-miR-495-3p, hsa-miR-130b-3p, hsa-miR-551b-5p, hsa-miR-301b-3p, hsa-miR-130a-3p, hsa-miR-6513-3p, hsa-miR-3666, hsa-miR-224-5p, hsa-miR-519c-3p, hsa-miR-302c-5p, hsa-miR-454-3p, hsa-miR-4668-3p, hsa-miR-4698, hsa-miR-95-5p, hsa-miR-5688, hsa-miR-8066
